Gene list: TMEM254-AS1
Species: Homo sapiens
Database: Enrichr library lncHUB lncRNA Co-Expression
Set type: genes whose expression correlates most with the named gene across public RNA-seq samples
Resource: https://amp.pharm.mssm.edu/lnchub/

Genes (100):
ABAT ADAM22 ADCY2 ADCYAP1R1 ADGRB3 ALDOC AMER2 ANKRD46 APC2 ASB3 ASIC1 ATAT1 ATP6V0E2 ATP6V1G2 B3GAT1 CADM2 CDH10 CDH20 CLASP2 CMTM5 CSPG5 CTNND2 DCAKD DCLK2 DISP3
DLG5 DSCAM EFS ENHO EXD2 FAM110B FAM120C FAM13C FAM168A FAM181B FEZ1 FRMPD3 FUT9 FXYD6 GALNT13 GAREM2 GDPD1 GPM6A GPM6B GRIA3 GRIA4 GRIK4 HEPACAM HEPN1 KCNJ10
KIFBP LHFPL4 LRIG1 LRRTM3 LUZP2 MAPT MMD2 MTSS2 NCAM1 NDRG2 NKAIN4 NLGN2 NRXN1 NRXN2 NUTM2E OLIG1 OLIG2 OPHN1 PDZD4 PEA15 PHYHIPL POU6F1 PRXL2A RAB41 RASL10A
RBSN RFTN2 RND2 RTN1 RTN3 SALL2 SAMD8 SCD5 SEPTIN3 SEPTIN8 SHISA7 SLC25A26 SMIM45 SMOC1 SNN SOX8 SRGAP3 TLCD5 TMEM254 TNK2 USP46 WASF3 ZDHHC22 ZNF425 ZNF843
